Organism: Homo sapiens
Source: Orphanet rare diseases and associated genes

Associated genes (1):
- SLC35A2 (solute carrier family 35 member A2): disease-causing somatic mutation(s), PMID:29679388

Disease: Isolated focal cortical dysplasia type Ia
Identifier: ORPHA:268973
Parent terms: is a Isolated focal cortical dysplasia type I
